Organism: Mus musculus
Source: DIANA-TarBase v9

Targets supported by HITS-CLIP (356):
Abce1, Acadm, Acads, Acer3, Acin1, Acot12, Adcy6, Adnp, Adprhl1, Aff4, Agfg1, Alg9, Angptl3, Ank, Ankrd11, Anxa11, Ap4e1, Aplp2, Apool, App, Arhgap5, Arhgef12, Arid2, Arid3a, Atad2,
Atg13, Atic, Atp6v1c1, Atxn7l1, Bahcc1, Baz1a, Bhmt1b, Bin1, Birc6, Bkgd, Bltp1, Bptf, Brwd3, Camta2, Caprin1, Cav2, Cavin4, Cbfb, Ccdc141, Ccng1, Cd300lb, Cd47, Cdk18, Cep135, Cep350,
Chd7, Chic2, Chst2, Ckap5, Clec2d, Clpx, Cmah, Cnot1, Colec12, Copa, Copb1, Copb2, Cops2, Cops7a, Cps1, Crebrf, Crebzf, Crls1, Ctcf, Ctnna1, Cxxc5, Dcaf15, Dcn, Dld, Dlg4,
Dnajb12, Dock7, Dpyd, Dstyk, Dync1h1, Ech1, Ecpas, Eef1a1, Eef2, Eef2k, Efr3a, Eif4g3, Ep300, Ern1, Etf1, Etfb, Etfdh, Exoc6, Extl3, F11r, Fam135a, Fam91a1, Fbxl19, Fbxw11, Fgfr1op2,
Fndc3a, Fnip2, Foxo1, Fubp3, Fut8, Garre1, Gfm1, Golga3, Golgb1, Gsk3b, Gspt1, Gtf2a1, Hapstr1, Hdac9, Herc1, Hgd, Hif1a, Hip1, Hivep1, Hook3, Hoxc8, Hspa4, Hspa4l, Igf1r, Inca1,
Insig2, Ipo5, Ipo7, Ippk, Irak4, Itm2c, Ivns1abp, Jak1, Jmjd1c, Kat2a, Kat5, Kctd9, Kdm7a, Kif5b, Klhl28, Klhl5, Klhl7, Kmo, Kmt2a, Kmt2c, Kmt2e, Lats1, Lmod2, Lnpep, Lpp,
Lrig3, Lrp1, Lrp6, Lrrc17, Macf1, Macroh2a1, Map3k9, Map7d1, Mbd5, Mbnl2, Mcm6, Mcu, Med13, Mical2, Mief1, Mob4, Mpp7, Msl1, Mtmr4, Myh10, Myh3, Myo5a, Myo9a, Myo9b, Myof,
Naa25, Nav2, Nav3, Nbeal1, Ndufa11, Neb, Nf1, Nfat5, Nfatc2ip, Nfya, Nipbl, Npepps, Nrdc, Nrn1, Nsd1, Nsun4, Nucks1, Nup160, Nus1, Oga, Ogdh, Ogn, Osbpl11, P4hb, Pafah2,
Pah, Pbrm1, Pcf11, Pcm1, Pdia6, Peg10, Phf3, Phldb2, Pi4ka, Pikfyve, Plaa, Plagl2, Plekhh1, Plin4, Plk3, Ppard, Pparg, Ppm1a, Prkca, Prnp, Prrc2a, Psen1, Psmc2, Ptbp1, Ptbp3,
Ptpn4, Ptprc, Ptprg, Purg, Rab5c, Rab6a, Rabep1, Rabgap1, Rad54l2, Ralgapb, Rasa1, Rb1, Rbbp6, Rbm22, Rbms3, Rfx3, Rfx7, Rpl6, Rps6ka3, Rraga, Rtn4, Rtraf, S100a16, Sacs, Samd9l,
Samhd1, Samm50, Samtor, Sec16b, Sec22a, Sel1l3, Senp7, Sephs1, Sf3b1, Sh3pxd2a, Sh3pxd2b, Shtn1, Sim2, Sirpa, Six4, Slbp, Slc44a1, Slc8a1, Slco1a1, Smad2, Smarca4, Smc3, Smchd1, Smg1, Smg6,
Smu1, Smurf2, Snd1, Snx13, Snx24, Sox9, Spag9, Spop, Srebf2, Srgap3, Srpx2, Srrm1, Srsf1, Ssr1, St13, Suclg2, Sumf1, Swap70, Syncrip, Synrg, Tab2, Taf5, Taok1, Taok2, Tars1,
Tbc1d15, Tcf12, Tent4b, Tes, Tgfb3, Tjp1, Tm9sf4, Tnks, Tnnt1, Tnpo2, Tnrc6b, Tnrc6c, Top1, Top2b, Trappc3, Trim24, Trip12, Tshz1, Tspan5, Ttc39b, Ttn, Tubgcp5, Txndc15, Txndc9, Txnip,
Ubox5, Ubr4, Ufl1, Upp2, Usp19, Usp33, Usp34, Usp36, Usp9x, Utrn, Vat1, Vcp, Vps13b, Wac, Washc4, Wdr26, Wdr43, Wipf2, Xbp1, Xpo1, Xrn1, Xrn2, Ythdc1, Ythdf3, Zfp148,
Zfp24, Zfp266, Zfp654, Zfp697, Zfp706, Zfyve26

microRNA: mmu-miR-29a-5p
